glial cell development
Homo sapiens, miEAA, miRPathDB GO Biological process mature

microRNAs (25):
- hsa-miR-146a-5p
- hsa-miR-200a-3p
- hsa-miR-133b
- hsa-miR-128-1-5p
- hsa-miR-145-5p
- hsa-miR-451a
- hsa-miR-128-2-5p
- hsa-miR-152-3p
- hsa-miR-9-5p
- hsa-miR-29b-3p
- hsa-miR-452-5p
- hsa-miR-574-3p
- hsa-miR-326
- hsa-miR-212-3p
- hsa-miR-4761-3p
- hsa-miR-5701
- hsa-miR-21-5p
- hsa-miR-126-3p
- hsa-miR-155-5p
- hsa-miR-22-3p
- hsa-miR-422a
- hsa-miR-378a-3p
- hsa-miR-2861
- hsa-miR-205-5p
- hsa-miR-4278
